optic neuritis
Xenopus tropicalis, Alliance of Genome Resources disease annotations

An optic nerve disease that results in inflammation located in optic nerve which may cause a complete or partial loss of vision.

Identifier: DOID:1210
Synonyms: anterior optic neuritis; neuropapillitis; posterior optic neuritis
Parent terms: is a optic nerve disease
Child terms with annotated genes: autoimmune optic neuritis (1); retinal edema (12); neuromyelitis optica (17)
Evidence codes: IEA electronic annotation

Associated genes (19):
- mhc2-dab (major histocompatibility complex, class II, DA beta): implicated via orthology, IEA based on HLA-DQB1 (Hsa); IEA based on HLA-DRB1 (Hsa)
- LOC116406483 (butyrophilin subfamily 3 member A2-like): implicated via orthology, IEA based on MOG (Hsa)
- btnl8 (butyrophilin like 8): implicated via orthology, IEA based on MOG (Hsa)
- gstm1 (glutathione S-transferase mu 1): implicated via orthology, IEA based on GSTM1 (Hsa)
- LOC108644855 (butyrophilin-like protein 2): implicated via orthology, IEA based on MOG (Hsa), Mog (Rno)
- nefh (neurofilament heavy chain): marker via orthology, IEA based on NEFH (Hsa)
- ccr2 (chemokine (C-C motif) receptor 2): marker via orthology, IEA based on CCR5 (Hsa)
- cat (catalase, gene 1): implicated via orthology, IEA based on CAT (Hsa)
- LOC101733331 (butyrophilin subfamily 3 member A2): implicated via orthology, IEA based on Mog (Rno)
- LOC100496169 (selection and upkeep of intraepithelial T-cells protein 6): implicated via orthology, IEA based on MOG (Hsa), Mog (Rno)
- LOC100496876 (selection and upkeep of intraepithelial T-cells protein 2): implicated via orthology, IEA based on MOG (Hsa), Mog (Rno)
- aqp4 (aquaporin 4): implicated via orthology, IEA based on AQP4 (Hsa)
- sod2 (superoxide dismutase 2): implicated via orthology, IEA based on SOD2 (Hsa)
- LOC100487834 (aquaporin-4): implicated via orthology, IEA based on AQP4 (Hsa)
- cat.3 (catalase, gene 3): implicated via orthology, IEA based on CAT (Hsa)
- cat.2 (catalase, gene 2): implicated via orthology, IEA based on CAT (Hsa)
- LOC116406856 (myelin-oligodendrocyte glycoprotein-like): implicated via orthology, IEA based on MOG (Hsa)
- gstt1 (glutathione S-transferase theta 1): implicated via orthology, IEA based on GSTT1 (Hsa)
- LOC116406665 (selection and upkeep of intraepithelial T-cells protein 2-like): implicated via orthology, IEA based on MOG (Hsa)

Further genes annotated to more specific terms (17):
- apoh (apolipoprotein H)
- cd59 (CD59 molecule (CD59 blood group))
- clu (clusterin)
- epo (erythropoietin)
- fgf2 (fibroblast growth factor 2)
- hif1a (hypoxia inducible factor 1 subunit alpha)
- il6 (interleukin 6)
- kdr (kinase insert domain receptor)
- kdrl (kinase insert domain receptor like)
- LOC100494223 (protein S100-B)
- mmp9.2 (matrix metallopeptidase 9 gene 2)
- nefl (neurofilament light chain)
- nos3 (nitric oxide synthase 3)
- serpinf1 (serpin peptidase inhibitor, clade F (alpha-2 antiplasmin, pigment epithelium derived factor), member 1)
- vegfa (vascular endothelial growth factor A)
- vegfb (vascular endothelial growth factor B)
- XB5763442 (provisional ortholog of chitinase acidic)
